Organism: Homo sapiens
Source: Rat Genome Database disease ontology annotations
Evidence codes: EXP inferred from experiment; IAGP association of genotype and phenotype; IDA direct assay; IEP expression pattern; IMP mutant phenotype; ISO sequence orthology; ISS sequence or structural similarity

Genes annotated directly (48):
- ABCG2 (ATP binding cassette subfamily G member 2 (JR blood group)): EXP from CTD PMID:20019844
- AKR1C3 (aldo-keto reductase family 1 member C3): treatment, IDA PMID:26116659
- BAX (BCL2 associated X, apoptosis regulator): IAGP from ClinVar
- BCL10 (BCL10 immune signaling adaptor): IAGP from ClinVar
- BCL11B (BCL11 transcription factor B): EXP from CTD PMID:20972433
- BCL2 (BCL2 apoptosis regulator): EXP from CTD PMID:23471820
- CARD11 (caspase recruitment domain family member 11): IEP PMID:25384343
- CCND3 (cyclin D3): EXP from CTD PMID:28671688
- CDKN2A (cyclin dependent kinase inhibitor 2A): IAGP PMID:8637233; IEP PMID:17507663; IMP PMID:17507663; 2 more | disease progression, ISO PMID:16407836
- CNOT3 (CCR4-NOT transcription complex subunit 3): EXP from CTD PMID:23263491
- CTCF (CCCTC-binding factor): EXP from CTD PMID:28671688
- CXCR4 (C-X-C motif chemokine receptor 4): treatment, IMP PMID:26931577
- DNMT3A (DNA methyltransferase 3 alpha): IAGP from ClinVar | disease progression, IAGP PMID:23341344 | susceptibility, IAGP PMID:26072070
- EZH2 (enhancer of zeste 2 polycomb repressive complex 2 subunit): ISO PMID:22431509
- FBXW7 (F-box and WD repeat domain containing 7): EXP from CTD PMID:19246562
- GATA2 (GATA binding protein 2): IAGP from ClinVar PMID:25741868
- HMGA1 (high mobility group AT-hook 1): ISS from MouseDO
- IL7R (interleukin 7 receptor): EXP from CTD PMID:21892159
- JAK1 (Janus kinase 1): IAGP PMID:18559588
- JAK3 (Janus kinase 3): IMP PMID:25193870
- KRAS (KRas proto-oncogene, GTPase): ISO PMID:23673656
- LMO1 (LIM domain only 1): EXP from CTD PMID:19246562; EXP from CTD PMID:2034676
- LMO2 (LIM domain only 2): EXP from CTD PMID:19246562; EXP from CTD PMID:2034676
- LYL1 (LYL1 basic helix-loop-helix family member): IAGP from OMIM
- MTOR (mechanistic target of rapamycin kinase): EXP from CTD PMID:19246562
- MYB (MYB proto-oncogene, transcription factor): EXP from CTD PMID:17435759; IAGP from ClinVar PMID:28492532
- MYCN (MYCN proto-oncogene, bHLH transcription factor): EXP from CTD PMID:28671688
- NBN (nibrin): ISS from MouseDO
- NOTCH1 (notch receptor 1): EXP from CTD PMID:19246562; EXP from CTD PMID:25585350; IAGP from ClinVar; 1 more
- NUP98 (nucleoporin 98 and 96 precursor): IAGP PMID:10477737
- PDGFRA (platelet derived growth factor receptor alpha): IMP PMID:24486648
- PHF6 (PHD finger protein 6): EXP from CTD PMID:20228800
- PTPN11 (protein tyrosine phosphatase non-receptor type 11): IAGP from ClinVar PMID:11992261
- PTPN2 (protein tyrosine phosphatase non-receptor type 2): EXP from CTD PMID:20473312
- RPL10 (ribosomal protein L10): EXP from CTD PMID:23263491
- RPL11 (ribosomal protein L11): IAGP PMID:23377281
- RPL5 (ribosomal protein L5): EXP from CTD PMID:23263491; IAGP PMID:23263491
- RUNX1 (RUNX family transcription factor 1): ISO PMID:16051740 | disease progression, IAGP PMID:21828118
- SMARCA4 (SWI/SNF related BAF chromatin remodeling complex subunit ATPase 4): EXP from CTD PMID:28671688
- SPI1 (Spi-1 proto-oncogene): EXP from CTD PMID:28671687
- STAT1 (signal transducer and activator of transcription 1): EXP from CTD PMID:23471820
- STAT3 (signal transducer and activator of transcription 3): EXP from CTD PMID:19796711
- STAT5B (signal transducer and activator of transcription 5B): EXP from CTD PMID:29200404
- TAL1 (TAL bHLH transcription factor 1, erythroid differentiation factor): EXP from CTD PMID:19246562
- TCL1A (TCL1 family AKT coactivator A): IEP PMID:10077617
- TLX1 (T cell leukemia homeobox 1): EXP from CTD PMID:20972433
- TYK2 (tyrosine kinase 2): EXP from CTD PMID:23471820
- ZFP36L2 (ZFP36 like 2 zinc finger CCCH-type): EXP from CTD PMID:28671688

Further genes annotated to more specific terms (43):
- CD68 (CD68 molecule)
- ICOS (inducible T cell costimulator)
- IFNA1 (interferon alpha 1)
- FOXP3 (forkhead box P3)
- GATA3 (GATA binding protein 3)
- CD163 (CD163 molecule)
- PRKCB (protein kinase C beta)
- CCR4 (C-C motif chemokine receptor 4)
- NRAS (NRAS proto-oncogene, GTPase)
- IL4 (interleukin 4)
- CSNK1A1 (casein kinase 1 alpha 1)
- PLCG1 (phospholipase C gamma 1)
- ZEB2 (zinc finger E-box binding homeobox 2)
- TP53 (tumor protein p53)
- TP73 (tumor protein p73)
- IL10 (interleukin 10)
- CTLA4 (cytotoxic T-lymphocyte associated protein 4)
- FYN (FYN proto-oncogene, Src family tyrosine kinase)
- IL6 (interleukin 6)
- IFNA2 (interferon alpha 2)
- TERF2 (telomeric repeat binding factor 2)
- CD274 (CD274 molecule)
- FAS (Fas cell surface death receptor)
- TAL2 (TAL bHLH transcription factor 2)
- IKZF2 (IKAROS family zinc finger 2)
- CNTN2 (contactin 2)
- CD80 (CD80 molecule)
- VAV1 (vav guanine nucleotide exchange factor 1)
- ATM (ATM serine/threonine kinase)
- IRF4 (interferon regulatory factor 4)
- IL2 (interleukin 2)
- CCR7 (C-C motif chemokine receptor 7)
- GPR183 (G protein-coupled receptor 183)
- HNRNPA2B1 (heterogeneous nuclear ribonucleoprotein A2/B1)
- CD28 (CD28 molecule)
- IL5 (interleukin 5)
- IFNG (interferon gamma)
- BMP6 (bone morphogenetic protein 6)
- BIRC5 (baculoviral IAP repeat containing 5)
- CSNK2A1 (casein kinase 2 alpha 1)
- CSNK2B (casein kinase 2 beta)
- TNFSF8 (TNF superfamily member 8)
- CD86 (CD86 molecule)

Disease: T-cell acute lymphoblastic leukemia
An acute lymphoblastic leukemia that is characterized by too many T-cell lymphoblasts found in the bone marrow and blood.
Identifier: DOID:5603
Synonyms: acute T-cell leukemia; acute T-cell leukemias; acute T-lymphocytic leukemia; acute T-lymphocytic leukemias; Early T cell progenitor acute lymphoblastic leukemia; MYB-RELATED CONDITION
Parent terms: is a T-cell non-Hodgkin lymphoma; is a acute lymphoblastic leukemia
Child terms with annotated genes: adult T-cell leukemia/lymphoma (46); T-cell large granular lymphocyte leukemia (2); T-cell prolymphocytic leukemia (4); T-cell adult acute lymphocytic leukemia (2)
